Organism: Macaca mulatta
Source: Gene Ontology annotations
Aspect: biological process
Evidence codes: IEA electronic annotation

Genes annotated directly (2):
- ATF5 (activating transcription factor 5): involved in, IEA
- MACROH2A1 (macroH2A.1 histone): involved in, IEA

Further genes annotated to more specific terms (56):
ABRAXAS1, ATM, ATR, AVEN, BABAM1, BABAM2, BLM, BRCA1, BRCC3, BRSK1, CDC14B, CDK1, CDK5RAP3, CDKN1A, CHFR, CHMP4C, CLSPN, DONSON, DTL, ETAA1, FHL1, FOXN3, FZR1, GPR132, GTPBP4,
HEXIM2, IER3, INIP, INTS3, MBTPS1, MIIP, MRE11, MRNIP, NABP1, NABP2, NAE1, NBN, NOP53, PDIK1L, PKMYT1, PLK1, RAD17, RAD21, RINT1, RPP21, SOX7, STK35, TAOK1, TAOK2, TAOK3,
TICRR, TOPBP1, UIMC1, WEE1, ZFYVE19, ZNF830

GO term: negative regulation of cell cycle G2/M phase transition
Any signaling pathway that decreases or inhibits the activity of a cell cycle cyclin-dependent protein kinase to modulate the switch from G2 phase to M phase of the cell cycle.
Identifier: GO:1902750
Synonyms: down regulation of cell cycle G2/M phase transition; down-regulation of cell cycle G2/M phase transition; downregulation of cell cycle G2/M phase transition
Parent terms: is a negative regulation of cell cycle phase transition; is a regulation of cell cycle G2/M phase transition
Regulates: negatively regulates cell cycle G2/M phase transition
Child terms with annotated genes: negative regulation of G2/M transition of mitotic cell cycle (56); negative regulation of G2/MI transition of meiotic cell cycle (3)
